RPS16B
Saccharomyces cerevisiae, YeastEnrichr library GO Biological Process 2018

Set type: genes annotated to a Gene Ontology biological process

Genes (37):
- BFR2 (rRNA-processing protein BFR2)
- BMS1 (GTPase BMS1)
- BUD21 (Bud21p)
- BUD23 (18S rRNA (guanine1575-N7)-methyltransferase)
- DHR2 (RNA helicase)
- DIM1 (putative dimethyladenosine transferase)
- EMG1 (18S rRNA pseudouridine methyltransferase)
- ESF2 (RNA-binding ATPase activator ESF2)
- FAF1 (Faf1p)
- FUN12 (translation initiation factor eIF5B)
- FYV7 (Fyv7p)
- KRI1 (Kri1p)
- KRR1 (ribosome biosynthesis protein KRR1)
- MRD1 (RNA-binding ribosome biosynthesis protein MRD1)
- MRPS18 (mitochondrial 37S ribosomal protein uS11m MRPS18)
- NOB1 (rRNA-binding endoribonuclease)
- NOC4 (ribosome biosynthesis protein NOC4)
- NOP58 (RNA-processing protein NOP58)
- NOP7 (mRNA-binding ribosome synthesis protein NOP7)
- NOP9 (RNA-binding RNA processing protein NOP9)
- RPS14A (40S ribosomal protein uS11 RPS14A)
- RPS14B (40S ribosomal protein uS11 RPS14B)
- RPS16A (40S ribosomal protein uS9 RPS16A)
- RPS27A (40S ribosomal protein eS27 RPS27A)
- RPS27B (40S ribosomal protein eS27 RPS27B)
- RPS6A (40S ribosomal protein eS6 RPS6A)
- RRP12 (mRNA-binding protein RRP12)
- RRS1 (ribosome biogenesis protein RRS1)
- SNU13 (RNA binding protein SNU13)
- TSR1 (small subunit rRNA maturation protein TSR1)
- TSR2 (Tsr2p)
- UTP4 (small subunit rRNA maturation protein UTP4)
- UTP5 (Utp5p)
- UTP6 (snoRNA-binding rRNA-processing protein UTP6)
- UTP7 (Utp7p)
- UTP8 (Utp8p)
- UTP9 (Utp9p)
